# WAY-604180

Organism: Homo sapiens
Source: Probes & Drugs

Targets (5):
- HPGD (15-hydroxyprostaglandin dehydrogenase): biochemical pActivity 4.55
- HSD17B10 (hydroxysteroid 17-beta dehydrogenase 10): biochemical pActivity 4.6
- TSHR (thyroid stimulating hormone receptor): biochemical pActivity 6.7
- NPSR1 (neuropeptide S receptor 1): biochemical pActivity 4.9
- KDM4E (lysine demethylase 4E): biochemical pActivity 4.6
